Organism: Mus musculus
Source: MSigDB 2026.2.Mm, GO biological process

Members (33):
Rhot2, Armcx3, Armcx2, Nefh, Map1b, Uchl1, Fez1, Wasf1, Map6, Kif5c, Agtpbp1, Actr10, Kif1b, Kif5a, Agbl4, Kif5b, Kifbp, Trak1, Mgarp, Nefl, Kifc2, Trak2, Sybu, Hif1a, Armc10,
Hdac6, Rhot1, Armcx6, Armcx1, Mapt, Ubb, Spast, Hsbp1

Set: GOBP_ESTABLISHMENT_OF_MITOCHONDRION_LOCALIZATION_MICROTUBULE_MEDIATED
establishment of mitochondrion localization, microtubule-mediated
Exact source: GO:0034643
